cysteine transmembrane transporter activity (GO:0033229)
Homo sapiens, miEAA, GO Annotations indirect mature

microRNAs (43):
- hsa-miR-1237-3p
- hsa-miR-204-5p
- hsa-miR-361-3p
- hsa-miR-4641
- hsa-miR-1255b-5p
- hsa-miR-26b-5p
- hsa-miR-6832-3p
- hsa-miR-7113-3p
- hsa-miR-6879-3p
- hsa-miR-484
- hsa-miR-5010-3p
- hsa-miR-6835-3p
- hsa-miR-5586-5p
- hsa-miR-124-3p
- hsa-miR-4469
- hsa-miR-186-5p
- hsa-miR-2113
- hsa-miR-1255a
- hsa-miR-6744-5p
- hsa-miR-4713-5p
- hsa-miR-6867-3p
- hsa-miR-2355-5p
- hsa-miR-6887-3p
- hsa-miR-4685-3p
- hsa-miR-211-5p
- hsa-miR-335-5p
- hsa-miR-629-3p
- hsa-miR-6849-3p
- hsa-miR-6875-3p
- hsa-miR-4287
- hsa-miR-6512-3p
- hsa-miR-6802-3p
- hsa-miR-4726-3p
- hsa-miR-4659b-3p
- hsa-miR-652-5p
- hsa-miR-4659a-3p
- hsa-miR-758-3p
- hsa-miR-1248
- hsa-miR-769-3p
- hsa-miR-96-5p
- hsa-miR-6868-3p
- hsa-miR-6720-5p
- hsa-miR-500a-5p
